Organism: Homo sapiens
Source: Probes & Drugs

Targets (4):
- HTR2A (5-hydroxytryptamine receptor 2A): biochemical pActivity 8.89; cellular pActivity 8.82
- HTR2C (5-hydroxytryptamine receptor 2C): biochemical pActivity 8.48
- SLC6A2 (solute carrier family 6 member 2): biochemical pActivity 5.35
- SLC6A4 (solute carrier family 6 member 4): biochemical pActivity 5.92

Compound: PD090709
